Organism: Homo sapiens
Source: Probes & Drugs

Targets (4):
- MAPT (microtubule associated protein tau): biochemical pActivity 4.8
- MEN1 (menin 1): biochemical pActivity 4.7
- THRB (thyroid hormone receptor beta): biochemical pActivity 4.5
- KMT2A (lysine methyltransferase 2A): biochemical pActivity 4.7

Compound: WAY-335072
